Organism: Homo sapiens
Source: ChEA3 tissue library, cervix
Content: genes co-expressed with the factor in samples of this tissue

Co-expressed genes (300):
CCR7, RPS27P29, AC002075.4, CASP5, CHI3L2, TNFAIP8, UGT2B15, KMO, GPR84, CHURC1-FNTB, TNFAIP6, SLAMF7, PARP11, CLEC4D, TLR4, CMTM7, RRAGD, CHST7, RP11-477G18.1, CD80, LPXN, RALYL, CLIC2, CCL4, SLAMF1,
DAPP1, PSTPIP2, CYRIA, EIF1B, MUCL1, CCL23, RP11-30K9.1, CCL20, PLA2G2C, RPS23P7, ANKRD22, EREG, CPB1, AC073055.2, KGD4, TFEC, IRF8, NFKB1, BST1, CCL3, RP11-179A10.2, CCRL2, THAP1, GBP2, CLEC4E,
ZNF277, SINHCAFP3, CD300E, PLGRKT, RP11-49K24.6, SNX10, CAMK2B, GBP1, MS4A4A, IL7R, STX11, GBP3, IDO1, GTF2H5, BIRC3, NUB1, PCDHA5, PNPLA8, TANK, KBTBD8, GPR183, ACOD1, TNF, RNASE6, SERPINB9,
STAT4, VMA22, CD48, AL513523.1, AL513523.2, CTD-2061E19.1, PLAC8, LIMS1, BCL2A1, DNAJC15, EPSTI1, CH17-8C20.5, ADAMDEC1, GPR132, HSD11B1, RP3-455J7.3, NEUROD2, MTHFS, CCR5, RGS1, DPH3, AF165138.7, IL10, CLEC12A, AC090498.1,
WASHC3, APOC2, MS4A7, SAMSN1, IL2RA, POLR1F, C1orf54, HLA-DMA, DNAJB9, ARFGAP3, MSC, RP4-756H11.5, TRAF1, HAVCR2, LILRA3, ARLN, ATAD3C, COX17, LGALS2, RPL7P44, SH3BGRL, SCP2, LYSET, IL1B, CXCL13,
IL1RN, MAFF, CTD-2090I13.3, FAM114A2, RPL34P26, FGF23, TPMT, C2orf76, MS4A14, AC069542.1, CD274, Z97634.3, RUNX3, CALCRL, CD58, LY86, AHDC1, SELENOK, CCL3L3, STAP1, TNIP3, RP11-112N23.1, TMEM60, CTB-63M22.1, RPL36A-HNRNPH2,
SDHD, LILRA1, AQP9, ATP5F1EP2, MYL12A, LAMTOR3, AC016739.2, MILR1, AC092155.1, DOCK2, NEDD4L, VMO1, PIK3AP1, ADAM28, BMPR1B, P2RX4, RIPK2, CD86, FPR3, RSU1, GIMAP4, IAH1, RPL21P131, TXN, TLR8,
RPS18P13, FCGR2B, SEC61G, CASP1, LY96, PPIL4, RPL24P2, VNN1, SUSD1, N4BP2L1, LPAR4, WFDC8, COXFA4L3, ZPR1, IL23A, RPL21P126, RPL21P11, BNIP3L, HLA-DPB1, RIPK3, SDCBP, GTF2B, CCL4L2, TAX1BP1, AC091633.2,
HLA-DRA, MRPS18C, SFR1, ATOX1, AC096649.1, BCAS2, ZNF527, BTLA, ABRACL, APOBEC3D, CARD16, RPL7P7, CXCL9, PIK3R5, RBM34, MAP3K13, DBI, CLDND1, CADM1, PSMG2, NPC2, PKIB, USP16, PSME2, GAPT,
RPL35P1, AC006386.1, AC012005.1, RP11-1046B16.1, RP11-405L18.4, HLA-DRB3, MED7, SLC9A4, TREM1, CD53, IFNAR1, PLEK, TMSB4XP4, POMP, SEM1, RP11-809N15.3, RENBP, COMMD6, RPL10P3, ARHGAP25, CCDC152, MS4A6A, MRPS33, FBXO33, ADGRE3,
CCL22, DYNLT1, COMMD10, CCNI2, CWC22, CH17-60O17.11, IGHVII-44-2D, MPHOSPH6, TLR2, SNRPB2, SLC30A4, FCER1G, MGST2, CEP15, BTNL9, RPS6KA6, RPL24P4, CYTIP, PLAUR, ATP5PF, NDUFA6, SHOC2, RP11-706O15.8, RP11-48B14.1, TYROBP,
SYF2, OLR1, S100B, RP11-139K1.2, CD40, ATF7IP2, TCHH, SRFBP1, AK9, TPM4P1, RAB8B, RIT1, CTSS, LZIC, ATP6V0E1, LIPN, LPAR6, SAP18, SDCCAG8, ZNG1B, MRPL33, NPL, GRM3, NLRP3, RNF181

Transcription factor: ZNF350 (zinc finger protein 350)
